TG(16:0/24:1(15Z)/20:1(11Z))
Homo sapiens, Harmonizome dataset HMDB Metabolites of Enzymes

Link: http://www.hmdb.ca/metabolites/HMDB44230
Set type: metabolite
Association: protein-metabolite associations by manual literature curation
Measurement: association by literature curation

Genes (34):
- APOA1 (apolipoprotein A1)
- APOA4 (apolipoprotein A4)
- APOA5 (apolipoprotein A5)
- APOB (apolipoprotein B)
- APOC3 (apolipoprotein C3)
- APOE (apolipoprotein E)
- CD36 (CD36 molecule (CD36 blood group))
- CEL (carboxyl ester lipase)
- CES1 (carboxylesterase 1)
- CETP (cholesteryl ester transfer protein)
- CPT1A (carnitine palmitoyltransferase 1A)
- CPT1B (carnitine palmitoyltransferase 1B)
- CPT2 (carnitine palmitoyltransferase 2)
- DGAT1 (diacylglycerol O-acyltransferase 1)
- DGAT2 (diacylglycerol O-acyltransferase 2)
- LIPA (lipase A, lysosomal acid type)
- LIPC (lipase C, hepatic type)
- LIPE (lipase E, hormone sensitive type)
- LIPF (lipase F, gastric type)
- LIPG (lipase G, endothelial type)
- LPL (lipoprotein lipase)
- MGLL (monoglyceride lipase)
- MOGAT1 (monoacylglycerol O-acyltransferase 1)
- MOGAT2 (monoacylglycerol O-acyltransferase 2)
- MOGAT3 (monoacylglycerol O-acyltransferase 3)
- MTTP (microsomal triglyceride transfer protein)
- P4HB (prolyl 4-hydroxylase subunit beta)
- PLB1 (phospholipase B1)
- PNLIP (pancreatic lipase)
- PNLIPRP1 (pancreatic lipase related protein 1)
- PNLIPRP2 (pancreatic lipase related protein 2 (gene/pseudogene))
- PNPLA3 (patatin like domain 3, 1-acylglycerol-3-phosphate O-acyltransferase)
- PNPLA4 (patatin like domain 4, phospholipase and triacylglycerol lipase)
- SLC27A1 (solute carrier family 27 member 1)
